microRNA set: GO0070979 protein k11 linked ubiquitination
Species: Mus musculus
Database: miEAA, miRWalk GO mature

microRNAs (10):
mmu-miR-136-5p, mmu-miR-15a-5p, mmu-miR-26a-5p, mmu-miR-324-3p, mmu-miR-34b-5p, mmu-miR-362-5p, mmu-miR-425-5p, mmu-miR-483-3p, mmu-miR-758-3p, mmu-miR-9-5p
